microRNA set: basal dendrite arborization (GO:0150020)
Species: Mus musculus
Database: miEAA, GO Annotations indirect mature

microRNAs (4):
- mmu-miR-124-3p
- mmu-miR-15a-5p
- mmu-miR-17-5p
- mmu-miR-200a-3p
